A1-7 dorsal acute muscle 1
Drosophila melanogaster, Alliance of Genome Resources curated wild-type expression

Dorsal-most dorsal acute muscle of embryonic/larval abdominal segments 1-7.

Identifier: FBbt:00058421
Synonyms: A1-7 DA1; A1-7 dio3; A1-7 DIOM 3; A1-7 dorsal internal oblique 3
Parent terms: is a A1-7 dorsal acute muscle; is a dorsal acute muscle 1; part of larval abdominal segment A2-7
Child terms with annotated genes: muscle cell of A1-7 dorsal acute muscle 1 (7); abdominal 2 dorsal acute muscle 1 (2); abdominal 7 dorsal acute muscle 1 (2)

Genes expressed here (1):
- dpr10 (defective proboscis extension response 10): (embryonic stage 17, in situ reporter) PMID:30714906; (embryonic stage 16, in situ reporter) PMID:30714906; 1 more

Further genes annotated to more specific terms (7):
ko, Ip6k, eve, Nep4, NetA, mtSSB, caps
